# adrenal gland disease

Organism: Homo sapiens
Source: Rat Genome Database disease ontology annotations
Further genes annotated only to more specific terms: 666
Evidence codes: EXP inferred from experiment

An endocrine system disease that is located in the adrenal gland.

Genes annotated directly (1):
- CGA (glycoprotein hormones, alpha polypeptide): EXP from CTD PMID:20146381

Identifier: DOID:9553
Synonyms: adrenal gland diseases
Parent terms: is a endocrine system disease
Child terms with annotated genes: congenital adrenal hyperplasia (17); familial glucocorticoid deficiency (4); corticosteroid-binding globulin deficiency (1); adrenal cortex disease (605); Adrenal Gland Neoplasms (571); 46,XX Sex Reversal with Dysgenesis of Kidneys, Adrenals, and Lungs (1); Adrenal Insufficiency (59)
